Transcription factor: Zfp39 (zinc finger protein 39)
Species: Mus musculus
Database: DoRothEA, low-confidence levels D and E
Confidence scale: A (highest, curated) to E (lowest, predicted from motifs or co-expression)

Confidence E, positive mode of regulation (117):
- Rnf14 (ring finger protein 14)
- Cdkn2aip (CDKN2A interacting protein)
- Cgrrf1 (cell growth regulator with ring finger domain 1)
- Socs6 (suppressor of cytokine signaling 6)
- Smad2 (SMAD family member 2)
- Appbp2 (amyloid beta precursor protein binding protein 2)
- Tmem184c (transmembrane protein 184C)
- Creb1 (cAMP responsive element binding protein 1)
- Zfp729b (zinc finger protein 729b)
- Acbd5 (acyl-Coenzyme A binding domain containing 5)
- Msl2 (MSL complex subunit 2)
- Tor1aip1 (torsin A interacting protein 1)
- Zzz3 (zinc finger, ZZ domain containing 3)
- Trim23 (tripartite motif-containing 23)
- Socs5 (suppressor of cytokine signaling 5)
- Tyw3 (tRNA-yW synthesizing protein 3 homolog (S. cerevisiae))
- Psip1 (PC4 and SFRS1 interacting protein 1)
- Nkapd1 (NKAP domain containing 1)
- Ap5m1 (adaptor-related protein complex 5, mu 1 subunit)
- Topors (topoisomerase I binding, arginine/serine-rich)
- Zfp426 (zinc finger protein 426)
- Fam217b (family with sequence similarity 217, member B)
- Samtor (S-adenosylmethionine sensor upstream of mTORC1)
- Arl14ep (ADP-ribosylation factor-like 14 effector protein)
- Zfp260 (zinc finger protein 260)
- Mtnap1 (mitochondrial nucleoid associated protein 1)
- AK157302 (cDNA sequence AK157302)
- Zfp322a (zinc finger protein 322A)
- Rsbn1 (rosbin, round spermatid basic protein 1)
- Dcaf10 (DDB1 and CUL4 associated factor 10)
- Zfp729a (zinc finger protein 729a)
- Ice1 (interactor of little elongation complex ELL subunit 1)
- Cbll1 (Cbl proto-oncogene like 1)
- Gnpda2 (glucosamine-6-phosphate deaminase 2)
- Klhl28 (kelch-like 28)
- Asb7 (ankyrin repeat and SOCS box-containing 7)
- Zfp189 (zinc finger protein 189)
- Smim15 (small integral membrane protein 15)
- Ttf1 (transcription termination factor, RNA polymerase I)
- Zfp30 (zinc finger protein 30)
- Armc1 (armadillo repeat containing 1)
- Zfy1 (zinc finger protein 1, Y-linked)
- Zkscan5 (zinc finger with KRAB and SCAN domains 5)
- Kbtbd6 (kelch repeat and BTB (POZ) domain containing 6)
- Zyg11b (zyg-ll family member B, cell cycle regulator)
- Mkrn2 (makorin, ring finger protein, 2)
- Zfp329 (zinc finger protein 329)
- Slc39a6 (solute carrier family 39 (metal ion transporter), member 6)
- Klhl7 (kelch-like 7)
- Morf4l1 (mortality factor 4 like 1)
- Dhx40 (DEAH-box helicase 40)
- AI597479 (expressed sequence AI597479)
- Gpatch11 (G patch domain containing 11)
- D16Ertd472e (DNA segment, Chr 16, ERATO Doi 472, expressed)
- Rbm18 (RNA binding motif protein 18)
- Thap1 (THAP domain containing, apoptosis associated protein 1)
- Bmi1 (Bmi1 proto-oncogene, polycomb ring finger)
- Usp8 (ubiquitin specific peptidase 8)
- Klhl9 (kelch-like 9)
- Pafah1b2 (platelet-activating factor acetylhydrolase, isoform 1b, subunit 2)
- Naa30 (N(alpha)-acetyltransferase 30, NatC catalytic subunit)
- Zfp82 (zinc finger protein 82)
- Pura (purine rich element binding protein A)
- Esco1 (establishment of sister chromatid cohesion N-acetyltransferase 1)
- Golm2 (golgi membrane protein 2)
- Vcpip1 (valosin containing protein (p97)/p47 complex interacting protein 1)
- Zfp748 (zinc finger protein 748)
- Dhfr (dihydrofolate reductase)
- Zfp459 (zinc finger protein 459)
- Lancl1 (LanC (bacterial lantibiotic synthetase component C)-like 1)
- Tmtc3 (transmembrane and tetratricopeptide repeat containing 3)
- Kbtbd7 (kelch repeat and BTB (POZ) domain containing 7)
- Fbxo28 (F-box protein 28)
- Ccser2 (coiled-coil serine rich 2)
- Asnsd1 (asparagine synthetase domain containing 1)
- Utp14a (UTP14A small subunit processome component)
- Rsf1 (remodeling and spacing factor 1)
- Zfp383 (zinc finger protein 383)
- Ttc33 (tetratricopeptide repeat domain 33)
- 1110059G10Rik (RIKEN cDNA 1110059G10 gene)
- Utp23 (UTP23 small subunit processome component)
- Rnf2 (ring finger protein 2)
- Zfy2 (zinc finger protein 2, Y-linked)
- Rps6kc1 (ribosomal protein S6 kinase C1)
- Zfp74 (zinc finger protein 74)
- Phax (phosphorylated adaptor for RNA export)
- Fam13b (family with sequence similarity 13, member B)
- Isca1 (iron-sulfur cluster assembly 1)
- Zfp566 (zinc finger protein 566)
- Zfp458 (zinc finger protein 458)
- Alkbh8 (alkB homolog 8, tRNA methyltransferase)
- Ado (2-aminoethanethiol dioxygenase)
- Zfp583 (zinc finger protein 583)
- Zfp790 (zinc finger protein 790)
- Dstyk (dual serine/threonine and tyrosine protein kinase)
- Zfp146 (zinc finger protein 146)
- Fbxl3 (F-box and leucine-rich repeat protein 3)
- 4930453N24Rik (RIKEN cDNA 4930453N24 gene)
- Cops2 (COP9 signalosome subunit 2)
- Cep63 (centrosomal protein 63)
- Zmynd11 (zinc finger, MYND domain containing 11)
- Lysmd3 (LysM, putative peptidoglycan-binding, domain containing 3)
- Zfp661 (zinc finger protein 661)
- Zfp78 (zinc finger protein 78)
- Utp14b (UTP14B small subunit processome component)
- Zfp712 (zinc finger protein 712)
- Ggps1 (geranylgeranyl diphosphate synthase 1)
- Zfp112 (zinc finger protein 112)
- Zfp780b (zinc finger protein 780B)
- Zfp759 (zinc finger protein 759)
- Wdr47 (WD repeat domain 47)
- 1110004F10Rik (RIKEN cDNA 1110004F10 gene)
- Zfp1 (zinc finger protein 1)
- Cep76 (centrosomal protein 76)
- B230219D22Rik (RIKEN cDNA B230219D22 gene)
- Rab33b (RAB33B, member RAS oncogene family)
- Zbtb41 (zinc finger and BTB domain containing 41)
